Usher syndrome type 2D
Xenopus laevis, Alliance of Genome Resources disease annotations

An Usher syndrome type 2 that has material basis in by homozygous or compound heterozygous mutation in the WHRN gene on chromosome 9q32.

Identifier: DOID:0110840
Synonyms: USH2D; Usher syndrome, type IID; WHRN-RELATED DISORDERS
Parent terms: is a Usher syndrome type 2
Evidence codes: IEA electronic annotation

Associated genes (2):
- whrn.S (whirlin S homeolog): implicated via orthology, IEA based on WHRN (Hsa)
- whrn.L (whirlin L homeolog): implicated via orthology, IEA based on WHRN (Hsa)
